PMC11982601-IMM-175-84-s005.xlsx-Fig5D_LPS-HMC3_LPS_IRF6
Homo sapiens, Harmonizome dataset Rummagene Transcription Factor Associations 2026

Study: PMC11982601
Set type: transcription factor
Association: gene-transcription factor associations from automated text-mining of biomedical literature
Measurement: association by text-mining

Genes (28):
- NIT1 (nitrilase 1)
- TFB2M (transcription factor B2, mitochondrial)
- HLA-C (major histocompatibility complex, class I, C)
- B2M (beta-2-microglobulin)
- PRPSAP2 (phosphoribosyl pyrophosphate synthetase associated protein 2)
- GBP1 (guanylate binding protein 1)
- UGCG (UDP-glucose ceramide glucosyltransferase)
- OSGEPL1 (O-sialoglycoprotein endopeptidase like 1)
- HLA-A (major histocompatibility complex, class I, A)
- SAMD9 (sterile alpha motif domain containing 9)
- ZNF384 (zinc finger protein 384)
- IFIT2 (interferon induced protein with tetratricopeptide repeats 2)
- GTF2B (general transcription factor IIB)
- RETSAT (retinol saturase)
- ACSL1 (acyl-CoA synthetase long chain family member 1)
- GSPT2 (G1 to S phase transition 2)
- TAPBP (TAP binding protein)
- TAP2 (transporter 2, ATP binding cassette subfamily B member)
- IFIT3 (interferon induced protein with tetratricopeptide repeats 3)
- ISG20 (interferon stimulated exonuclease gene 20)
- MX1 (MX dynamin like GTPase 1)
- GOLGA3 (golgin A3)
- OAS2 (2'-5'-oligoadenylate synthetase 2)
- MX2 (MX dynamin like GTPase 2)
- HLA-B (major histocompatibility complex, class I, B)
- LGALS9 (galectin 9)
- IFIT1 (interferon induced protein with tetratricopeptide repeats 1)
- PTGFRN (prostaglandin F2 receptor inhibitor)
